# Leri-Weill Dyschondrosteosis

Organism: Homo sapiens
Source: Harmonizome dataset DisGeNET Gene-Disease Associations
Set type: disease
Association: gene-disease associations curated from genetic association studies
Measurement: genetic association by data aggregation from genome-wide association and other genetic association studies

Genes (9):
F2R, FGFR3, FOXD3, NPR2, NR1I2, SHOX, SHOX2, SLC52A2, SRY

Link: https://www.disgenet.org/browser/0/1/0/C0265309
